# PMC6117297-41467 2018 6021 MOESM4 ESM.xlsx-GSEA QIU DOWN-Unnamed 1

Organism: Homo sapiens
Source: Enrichr library Rummagene signatures
Set type: gene sets mined from supplementary tables of open-access papers
Resource: https://rummagene.com/

Labelled down (64):
CDK6, SGO1, E2F2, DHFR, POLA1, WDR76, CDCA7, NUDT21, GINS1, CCNE2, TUBA8, MATR3, PSMB7, DNTT, XPO1, ENDOD1, TMEM167A, NDUFA9, IRF8, DHFR2, MATN2, RUMY3, RFC5, TESPA1, RGS10,
SH2D5, IL7R, BTNL9, MCM2, MBOAT1, LIG1, FIGNL1, RRM2, TK1, SKP2, HNRNPLL, MMS22L, SPNS3, MILR1, RUMY1, SOX4, PLK4, SLC22A3, APCDD1, BUB1, RPS27L, ARPP21, SELL, RUMY2, SAP30,
CHDH, RUMY4, CD48, PDGFRB, TIPE2, TM6SF1, CHEK1, CDT1, SPCS3, TOPBP1, TMPRSS3, SATB1, LRR1, RRM1

Study: PMC6117297
